GO term: minus-end kinesin complex
Species: Candidozyma auris
Database: Gene Ontology annotations
Description: Any complex that includes a dimer of molecules from the kinesin superfamily and any associated proteins, and moves towards the minus end of a microtubule.
Identifier: GO:0005872
Parent terms: is a kinesin complex
Aspect: cellular component
Evidence codes: IEA electronic annotation

Genes annotated directly (1):
- B9J08_003034: part of, IEA
